Disease: protein-losing enteropathy
Species: Caenorhabditis elegans
Database: Alliance of Genome Resources disease annotations
Description: Pathological conditions in the INTESTINES that are characterized by the gastrointestinal loss of serum proteins, including SERUM ALBUMIN; IMMUNOGLOBULINS; and at times LYMPHOCYTES. Severe condition can result in HYPOGAMMAGLOBULINEMIA or LYMPHOPENIA. Protein-losing enteropathies are associated with a number of diseases including INTESTINAL LYMPHANGIECTASIS; WHIPPLE'S DISEASE; and NEOPLASMS of the SMALL INTESTINE.
Identifier: DOID:10611
Synonyms: CD55-RELATED CONDITION; CHAPLE; COMPLEMENT HYPERACTIVATION, ANGIOPATHIC THROMBOSIS, AND PROTEIN-LOSING ENTEROPATHY; COMPLEMENT HYPERACTIVATION-ANGIOPATHIC THROMBOSIS-PROTEIN-LOSING ENTEROPATHY SYNDROME; Exudative Enteropathies; Exudative Enteropathy
Parent terms: is a intestinal disease
Evidence codes: IEA electronic annotation

Associated genes (1):
- C54G4.4 (Sushi, von Willebrand factor type A, EGF and pentraxin domain-containing protein 1): implicated via orthology, IEA based on CD55 (Hsa)
